GO term: retina vasculature morphogenesis in camera-type eye
Species: Homo sapiens
Database: Gene Ontology annotations
Description: The process in which the vasculature of the retina is generated and organized.
Identifier: GO:0061299
Synonyms: retinal vasculature morphogenesis
Parent terms: is a anatomical structure morphogenesis; part of retina vasculature development in camera-type eye
Child terms with annotated genes: retinal blood vessel morphogenesis (4)
Aspect: biological process
Evidence codes: IBA biological aspect of ancestor; IEA electronic annotation; IMP mutant phenotype; ISS sequence or structural similarity

Genes annotated directly (3):
- FZD4 (frizzled class receptor 4): involved in, IMP PMID:12172548; IMP PMID:15024691; IBA
- NRP1 (neuropilin 1): involved in, IEA; ISS PMID:24401374
- LRP5 (LDL receptor related protein 5): involved in, IEA

Further genes annotated to more specific terms (2):
- CYP1B1 (cytochrome P450 family 1 subfamily B member 1)
- COL4A1 (collagen type IV alpha 1 chain)
